cellular response to starvation
Mus musculus, miEAA, miRPathDB GO Biological process mature

microRNAs (5):
mmu-miR-151-3p, mmu-miR-1a-3p, mmu-miR-206-3p, mmu-miR-378b, mmu-miR-463-3p
